Organism: Homo sapiens
Source: Harmonizome dataset SynGO Synaptic Gene Annotations
Set type: biological term
Association: gene-biological terms associations from curated gene annotations
Measurement: association by literature curation

Genes (8):
IQSEC2, ACTN2, ANP32E, NOL3, SF3B4, TRAPPC4, RGS9, PACSIN1

Gene list: postsynaptic density membrane
